# SCC-15 cell

Organism: Homo sapiens
Source: Enrichr library Tissue Protein Expression from ProteomicsDB
Set type: proteins with high abundance in a cell line or tissue by mass spectrometry
Resource: https://www.proteomicsdb.org/

Genes (301):
HOXC4, RIC8A, EGFL7, SLC25A41, IL17A, ANXA2P2, KCNJ15, ZNF682, PIGG, SQOR, MNAT1, GPNMB, RNF123, NIN, TAOK3, TRAT1, UBE3B, CSTL1, COG3, KRT35, SLK, NBEAL2, ZNF439, MAGEB6, SACK1A,
PGAP4, ZFP3, SPTBN5, PCDHGA12, LBX2, THAP2, LMAN1, SET, KRT13, LIMK1, LSM14A, POLR3B, MACF1, AIM2, TMEM161A, SLC35A2, CRLF2, ABHD13, TRIM54, MYOD1, LAMP1, ERFE, HELT, CDK3, ECHDC1,
KIF13A, B3GALNT2, BIRC7, ZFY, CTR9, HMMR, HSPA2, C9orf163, GHSR, STK16, FLG2, NARF, RTL8B, NAT9, TMEM154, HEMK1, ABCC1, FADS1, MAP4K3, ELOB, SLFN12L, ADRA1B, EPHX4, CERS3, SNRNP25,
LINC00299, EPHA7, VGLL3, KCNC1, PRDM15, ARL13A, LCK, DOCK11, MASP2, SCD5, ITCH, MAP3K11, PNPLA6, FAR1, CPD, PRKAB2, ZNF146, ACOT9, KLHL6, WLS, FGFR2, KRT79, FFAR2, HIP1R, ZSWIM5,
SRD5A3, ATP6V0A4, NICN1, EIF2AK1, SS18L2, TP53I11, ANKRD60, GBP6, TESK2, SCD, DDX43, BMPR2, GGCX, SLC61A1, GRSF1, HMX2, DMD, TOGARAM2, NIPAL3, OLFM3, GOT1, TBX15, LMO7, GRK3, FEM1B,
NPPB, SF1, DEF8, AHNAK2, ABCA3, ZNF137P, PARVA, RDH10, SACK1D, SPTLC1, TGFBR2, INTS11, OR7D4, CCDC154, PIERCE1, SFXN3, LANCL2, SLC25A17, SPINK6, VMP1, C5orf52, ATOH7, KLF11, THBD, TRAF7,
PTTG3P, KRT15, DNAAF5, DUOX1, COXFA4, FAM90A2P, DERL2, H4C1, MAP1A, SPNS3, HACD2, EPHB6, TAC1, OR51G2, MAPK11, RCE1, BOLL, CCDC57, IKBKE, PELP1, COMMD10, UBR1, BRAT1, L3MBTL1, P4HA1,
NCLN, PITX1, TNFRSF10A, NUP85, NARS1, HHAT, CEP164, PKD1L3, ZNF25, PCDHGA8, ZSWIM6, PHLDA2, AKIP1, VPS50, PDHB, CBY3, SPSB1, CSRNP3, ZNF875, KDELR3, EPHB3, KDELR2, BPIFB4, MFRP, SCN1B,
SSH3, SLC6A17, SPG11, YIPF3, OR2L8, DLX1, STING1, NT5DC2, RPS6KA3, FGFR3, ZMYND10, CYP2S1, PEX13, ANGEL1, ISL2, SLC13A4, CDIPT, ESPNL, C1QTNF12, ZDHHC17, NIBAN3, ZMAT3, ANO5, ZNF266, MMP1,
MAP7, MMP14, IL27, SLC35E1, YIF1B, AIG1, NDUFB7, MAP3K4, EFNA1, MKX, SYCE1L, PTGES, LYZ, PFAS, SH2D4B, DPP3, OAZ1, MAP2K5, YIPF4, DUSP7, STAT2, SLC67A1, GPR156, RPAP1, DNAH5,
TTLL3, HOXD12, KLHDC1, NEURL2, BOLA2, ZNF367, FBXL16, UBAC2, HILPDA, IFNA2, DYNC2H1, NDUFS2, MAGEB10, VPS53, ITGAD, SLC7A8, UPP1, PC, DCAF4L2, CSNK1G3, ZNF813, PITPNM2, LRRC34, MMD2, BLVRB,
PAQR7, PEX7, ATP5MG, OSBPL3, KCTD13, ZFHX3, ZMYND19, P2RY8, IGFBP3, DNAJC30, PPP1R27, SPATA21, POLR3K, ANKRD22, ADGRF2P, EDN3, RND2, HPGD, ALG2, FADS2, ZNF517, VAC14, VPS35L, ABCG5, TMEM147,
FER1L6-AS1
